# GO0030225 macrophage differentiation

Organism: Mus musculus
Source: miEAA, miRWalk GO mature

microRNAs (12):
mmu-miR-106b-5p mmu-miR-124-3p mmu-miR-126a-3p mmu-miR-126a-5p mmu-miR-150-5p mmu-miR-155-5p mmu-miR-16-5p mmu-miR-17-5p mmu-miR-20a-5p mmu-miR-20b-5p mmu-miR-340-5p mmu-miR-93-5p
